BBOX1 (Homo sapiens): relations recorded in curated interaction databases

BBOX1 interacts with AZI2 (IntAct/BioGRID) [PMID 26186194, 28514442, 33961781]; BOK (BioGRID) [PMID 33961781]; CALCOCO2 (BioGRID) [PMID 26186194]; CASP2 (IntAct/BioGRID) [PMID 26186194, 28514442, 33961781]; CCR1 (BioGRID) [PMID 33961781]; CIAPIN1 (IntAct/BioGRID) [PMID 28514442, 33961781]; CRIP1 (BioGRID) [PMID 35775648]; EIF1AX (BioGRID) [PMID 26186194]; EVPL (BioGRID) [PMID 33961781]; HSPB3 (IntAct/BioGRID/HPRD) [PMID 16169070]; ITPR1 (BioGRID) [PMID 33961781]; ITPR2 (IntAct/BioGRID) [PMID 26186194, 28514442, 33961781]; ITPR3 (IntAct/BioGRID) [PMID 26186194, 28514442, 33961781]; ITPRID2 (IntAct/BioGRID) [PMID 26186194, 28514442, 33961781]; PCBP3 (IntAct/BioGRID) [PMID 26186194, 28514442, 33961781]; PDF (BioGRID) [PMID 33961781]; POLR3F (IntAct/BioGRID) [PMID 26186194, 28514442, 33961781]; PPL (BioGRID) [PMID 33961781]; PRKN (IntAct/BioGRID) [PMID 28514442]; RTF2 (IntAct/BioGRID) [PMID 26186194, 28514442, 33961781]; SHTN1 (IntAct/BioGRID) [PMID 25416956]; STUB1 (BioGRID) [PMID 35775648]; STX17 (BioGRID) [PMID 33961781]; TANK (IntAct/BioGRID) [PMID 26186194, 28514442, 33961781]; TBK1 (IntAct/BioGRID) [PMID 26186194, 28514442, 33961781].
BBOX1 interacts with TXLNA (IntAct/BioGRID) [PMID 26186194, 28514442].